Organism: Aspergillus nidulans FGSC A4
Source: Gene Ontology annotations
Aspect: biological process
Evidence codes: IBA biological aspect of ancestor; IEA electronic annotation

Genes annotated directly: involved in, IBA; IEA (10):
ANIA_00816, ANIA_01521, ANIA_01538, ANIA_04283, ANIA_05498, ANIA_06166, ANIA_07015, ANIA_08201, ANIA_09120, kin28

Genes annotated directly: involved in, IEA (11):
ANIA_00192, ANIA_00752, ANIA_00809, ANIA_04861, ANIA_04928, ANIA_07559, ANIA_08232, ANIA_09436, ANIA_11056, tbpA, toa2

Genes annotated directly: involved in, IBA (11):
med8 ANIA_00292 ANIA_00138 ANIA_02211 ANIA_00154 ANIA_09091 ANIA_01645 ANIA_10362 ANIA_01494 ANIA_06217 ANIA_01668

Further genes annotated to more specific terms (11):
ANIA_10191, nctB, ANIA_02278, gcnE, ANIA_01353, ANIA_02769, ANIA_03907, swr1, nut1, ANIA_00794, ANIA_03926

GO term: transcription initiation at RNA polymerase II promoter
A transcription initiation process that takes place at a RNA polymerase II gene promoter. Messenger RNAs (mRNA) genes, as well as some non-coding RNAs, are transcribed by RNA polymerase II.
Identifier: GO:0006367
Synonyms: transcription initiation from Pol II promoter; transcription initiation from RNA polymerase II promoter
Parent terms: is a DNA-templated transcription initiation; part of transcription by RNA polymerase II
Child terms with annotated genes: transcription open complex formation at RNA polymerase II promoter (1); transcriptional start site selection at RNA polymerase II promoter (1); transcription initiation-coupled chromatin remodeling (5); RNA polymerase II preinitiation complex assembly (11)
